Gene signatures from one study
Organism: Homo sapiens
Source: MSigDB 2026.2.Hs, chemical and genetic perturbations

18 genes: ADCYAP1, ANXA9, BICDL1, CLDN15, COBL, CXADR, ELMO3, GPR37, GRB7, HP, ID4, KLK11, LRP2, LRRC1, PRR15L, PTPRF, UPK1B, UPK3B
These are: Top 20 genes expressed higher in epithelioid than in sarcomatoid mesothelioma samples. Source: Table 3.
Set name: LOPEZ_EPITHELIOID_MESOTHELIOMA

7 genes: ALDH2, NR4A2, HP, BTG2, ST6GAL1, CFI, RARRES1
These are: Top genes higher expressed in long term mesothelioma survivors. Source: Table 5AS: long-term.
Set name: LOPEZ_MESOTELIOMA_SURVIVAL_TIME_DN

14 genes: ACOT7, AURKA, BIRC5, CDC25C, DCLRE1B, FLNB, JPT1, KIF4A, MBOAT2, MELK, MRGBP, PIMREG, PLXNA3, TRIP13
These are: Top genes higher expressed in short term mesothelioma survivors. Source: Table 5AS: short-term.
Set name: LOPEZ_MESOTELIOMA_SURVIVAL_TIME_UP

12 genes: CCNA1, CD24P4, COL5A1, ENAH, FOXJ3, HACD2, NEK2, PLXNA3, TNIK, TTLL12, TUBB2A, VCAN
These are: Top genes associated with unfavorable survival after surgery of patients with epithelioid mesothelioma. Source: Table 4AS: Unfavorable.
Set name: LOPEZ_MESOTHELIOMA_SURVIVAL_DN

15 genes: TGFB1I1, PIMREG, MBOAT2, STC2, NEK2, TUBB2A, PLXNA3, JPT1, HOXB6, DLGAP4, FLNB, COL5A1, CD24P4, CCND1, PSRC1
These are: Top genes associated with unfavorable overall survival of mesothelioma patients after surgery. Source: Table 3AS: Unfavorable.
Set name: LOPEZ_MESOTHELIOMA_SURVIVAL_OVERALL_DN

8 genes: IL6R, TMT1A, CFI, FAM117A, ST6GAL1, ADH1B, N4BP2L1, HP
These are: Top genes associated with favorable overall survival of mesothelioma patients after surgery. Source: Table 3AS: Favorable.
Set name: LOPEZ_MESOTHELIOMA_SURVIVAL_OVERALL_UP

11 genes: ADH1B, CREBL2, CRYBG3, FABP5, FAM117A, GMPR, IL6R, KIAA0040, N4BP2L1, NDUFB8, UBA7
These are: Top genes associated with favorable survival after surgery of patients with epithelioid mesothelioma. Source: Table 4AS: Favorable.
Set name: LOPEZ_MESOTHELIOMA_SURVIVAL_UP

7 genes: CADPS2, CFI, CHI3L1, FAM117A, HP, RARRES1, ST6GAL1
These are: Genes higher expressed in the best 25 mesothelioma survivors compared to the 25 worst ones. Source: Table 6AS: best25.
Set name: LOPEZ_MESOTHELIOMA_SURVIVAL_WORST_VS_BEST_DN

14 genes: ACOT7, CCND1, CDC25C, CDC42EP3, DDAH1, DLGAP4, FLNB, JPT1, LOX, MRGBP, PLXNA3, PSRC1, TGFB1I1, VSIG10
These are: Genes higher expressed in the worst 25 mesothelioma survivors compared to the 25 best ones. Source: Table 6AS: worst25.
Set name: LOPEZ_MESOTHELIOMA_SURVIVAL_WORST_VS_BEST_UP

Publication: López-Ríos F et al., PMID 16540645
Abstract: Most gene expression profiling studies of mesothelioma have been based on relatively small sample numbers, limiting their statistical power. We did Affymetrix U133A microarray analysis on 99 pleural mesotheliomas, in which multivariate analysis showed advanced-stage, sarcomatous histology and P16/CDKN2A homozygous deletion to be significant independent adverse prognostic factors. Comparison of the expression profiles of epithelioid versus sarcomatous mesotheliomas identified many genes significantly overexpressed among the former, including previously unrecognized ones, such as uroplakins and kallikrein 11, both confirmed by immunohistochemistry. Examination of the gene expression correlates of survival showed that more aggressive mesotheliomas expressed higher levels of Aurora kinases A and B and functionally related genes involved in mitosis and cell cycle control. Independent confirmation of the negative effect of Aurora kinase B was obtained by immunohistochemistry in a separate patient cohort. A role for Aurora kinases in the aggressive behavior of mesotheliomas is of potential clinical interest because of the recent development of small-molecule inhibitors. We then used our data to develop microarray-based predictors of 1 year survival; these achieved a maximal accuracy of 68% in cross-validation. However, this was inferior to prognostic prediction based on standard clinicopathologic variables and P16/CDNK2A status (accuracy, 73%), and adding the microarray model to the latter did not improve overall accuracy. Finally, we evaluated three recently published microarray-based outcome prediction models, but their accuracies ranged from 63% to 67%, consistently lower than reported. Gene expression profiling of mesotheliomas is an important discovery tool, but its power in clinical prognostication has been overestimated.
